Gene set: PYRITHIONE ZINC
Species: Homo sapiens
Database: Harmonizome dataset DGIdb Drug Targets 2026
Link: https://dgidb.org/results?searchType=drug&searchTerms=PYRITHIONE ZINC
Set type: drug
Association: protein-drug associations by data aggregation and curation
Measurement: association by data aggregation

Genes (18):
- KCNQ5 (potassium voltage-gated channel subfamily Q member 5)
- KCNQ4 (potassium voltage-gated channel subfamily Q member 4)
- KCNQ2 (potassium voltage-gated channel subfamily Q member 2)
- KCNQ1 (potassium voltage-gated channel subfamily Q member 1)
- ALOX15B (arachidonate 15-lipoxygenase type B)
- RORC (RAR related orphan receptor C)
- HTT (huntingtin)
- ALOX15 (arachidonate 15-lipoxygenase)
- HPGD (15-hydroxyprostaglandin dehydrogenase)
- ESR1 (estrogen receptor 1)
- KCNH2 (potassium voltage-gated channel subfamily H member 2)
- ALDH1A1 (aldehyde dehydrogenase 1 family member A1)
- HSD17B10 (hydroxysteroid 17-beta dehydrogenase 10)
- TP53 (tumor protein p53)
- GMNN (geminin DNA replication inhibitor)
- VDR (vitamin D receptor)
- EHMT2 (euchromatic histone lysine methyltransferase 2)
- AR (androgen receptor)
